Organism: Homo sapiens
Source: Harmonizome dataset GO Molecular Function Annotations 2023
Set type: molecular function
Association: gene-molecular function associations from curated gene annotations
Measurement: association by literature curation

Genes (7):
SRSF3, SRF, DGCR8, STAT3, DROSHA, DDX5, PUS10

Set: primary miRNA binding
Interacting selectively and non-covalently with a primary microRNA (pri-miRNA) transcript, an RNA molecule that is processed into a short hairpin-shaped structure called a pre-miRNA and finally into a functional miRNA. Both double-stranded and single-stranded regions of a pri-miRNA are required for binding. (Gene Ontology, GO_0070878)
Link: http://amigo.geneontology.org/amigo/term/GO:0070878
